# positive regulation of RNA polymerase II transcriptional preinitiation complex assembly (GO:0045899)

Organism: Caenorhabditis elegans
Source: WormEnrichr library Coexpression Predicted GO Biological Process 2018
Set type: genes predicted for the term from their co-expression with genes already linked to it

Genes (153):
acl-3, act-2, air-1, aos-1, app-1, ari-1.4, asb-1, asfl-1, atx-3, bath-41, bath-42, C04B4.2, C56A3.8, cas-2, cdc-25.1, cdc-48.1, cdc-7, cdk-1, ced-2, cpb-1, cpb-3, cpna-3, cutc-1, cyb-2.1, cyb-2.2,
czw-1, daf-18, dhfr-1, dhhc-6, drp-1, dscc-1, dvc-1, edc-3, eif-2A, exo-3, F52B5.2, F56F11.4, fem-2, fem-3, fsn-1, gla-3, gld-3, gna-2, gpd-1, gpd-4, gtf-2H2C, him-3, his-74, hop-1, hpr-17,
hrpk-1, htp-1, ima-2, immt-2, inx-14, inx-22, mans-4, marc-3, meg-1, meg-2, meg-4, mei-1, metl-1, mex-5, mex-6, mom-2, mre-11, nasp-2, npp-18, npp-19, npp-22, nse-4, ntl-2.2, oma-2, ooc-3,
pam-1, par-5, pas-1, pas-2, pas-4, pas-5, pas-6, pas-7, pbs-1, pbs-2, pbs-3, pbs-4, pbs-5, pbs-6, pbs-7, pcn-1, pfn-1, pgap-1, pgm-3, pie-1, plk-1, plk-2, pold-1, pos-1, pqn-51,
puf-6, pzf-1, rad-23, rad-51, ran-1, ran-3, ran-4, rcor-1, rga-3, rpn-1, rpn-10, rpn-11, rpn-12, rpn-13, rpn-2, rpn-3, rpn-5, rpn-6.1, rpn-7, rpn-8, rpn-9, rpt-1, rpt-2, rpt-3, rpt-4,
rpt-5, samp-1, snpc-1.2, spn-4, sqv-7, srdf-3, sucl-2, sun-1, tbc-2, tbg-1, tbp-1, tdpt-1, tmed-1, tsp-12, uba-1, ubc-9, ufd-3, usip-1, vps-26, vps-39, wee-1.3, zif-1, zipt-1, zipt-11, zipt-7.1,
zwl-1, zyg-11, zyg-12
